microRNA set: PPP1R8P1
Species: Homo sapiens
Database: miEAA, NPInter precursor

microRNAs (2):
hsa-mir-99b hsa-mir-99a
